microRNA set: GO0014912 negative regulation of smooth muscle cell migration
Species: Homo sapiens
Database: miEAA, miRWalk GO mature

microRNAs (27):
- hsa-miR-98-5p
- hsa-miR-125b-5p
- hsa-miR-9-5p
- hsa-miR-625-5p
- hsa-miR-338-5p
- hsa-miR-335-5p
- hsa-miR-1-3p
- hsa-miR-122-5p
- hsa-miR-138-5p
- hsa-miR-17-5p
- hsa-miR-542-3p
- hsa-miR-145-5p
- hsa-miR-99a-5p
- hsa-miR-375-3p
- hsa-miR-545-3p
- hsa-miR-124-3p
- hsa-miR-331-3p
- hsa-miR-143-3p
- hsa-miR-330-3p
- hsa-miR-204-5p
- hsa-miR-30c-5p
- hsa-miR-140-5p
- hsa-miR-744-5p
- hsa-miR-301a-3p
- hsa-miR-26b-5p
- hsa-miR-205-5p
- hsa-miR-222-3p
